# decreased urine uric acid level

Organism: Mus musculus (genes given as human orthologs)
Source: Harmonizome dataset MPO Gene-Phenotype Associations
Set type: phenotype
Association: gene-phenotype associations from phenotyping studies of knockout mice
Measurement: association by various assays depending on phenotype

abnormally low amount in the urine of the final oxidation product of purine catabolism in humans and primates, but which in rodents and most other mammals is normally is further oxidized by uricase to allantoin that is excreted in the urine (Mammalian Phenotype Ontology, MP_0011424)

Genes (7):
APRT OIT3 SLC12A1 SLC22A6 SLC22A8 UMOD UPK2

Link: http://www.informatics.jax.org/searches/Phat.cgi?id=MP:0011424
